Organism: Homo sapiens
Source: ChEA3 tissue library, upper GI
Content: genes co-expressed with the factor in samples of this tissue

Co-expressed genes (300):
SLC25A16, PARP15, SLC35E3, ZC3H11D, KYNU, HINFP, INTU, TSLIG3C, TRAPPC3L, CCDC122, IGHVII-30-43, TMEM212, TMEM45A, C2CD3, HLA-DQA1, WDPCP, PGBD4, CFAP69, SPTLC3, C2orf92, ASTN2, ASB3, RP11-286N22.8, MAB21L3, AL136097.1,
CYP46A1, KLRD1, GNRHR2, TRIM72, CCDC169, CLN5, SHISA9, AP002962.1, GPR137C, NCMAP, RPAP2, ORC6, ZNF37BP, FSIP2, NOPCHAP1, SRD5A1, CYSLTR1, POTEC, TTC7B, REXO1L1P, ADAM32, OPHN1, L2HGDH, ZNF850, CA5A,
CFAP54, KCNJ15, TBC1D8B, HNRNPA1P54, REL, FAM228B, FAM241A, FAM111B, ZNF440, FBXO15, TRIM73, C15orf40, SAG, XAF1, SPINK9, MTRFR, CIITA, CHST12, CCDC144A, MMS22L, ADH4, FGF23, KIAA1328, ZNF224, CACNA1A,
C5AR2, MIPOL1, ABCC9, DMAC2L, FCAR, SULT1B1, OPA3, MGAT4C, PTGIR, RP11-749H20.3, HELB, USHBP1, CTC-559E9.6, AC073333.1, SCLY, FCRL5, ORC4, CCDC30, KCNE4, SYTL2, MOSPD2, ATXN3, TFPI, HTN1, ZNF382,
NEDD4, ZNF506, FYB2, FAM221A, MRPS23, GOLGA8G, SCD5, FTO, LINC02898, KIR3DX1, SGK3, PCDHA4, CFLAR, NUGGC, ORAI2, AC131056.6, ZNF37A, CFAP74, KPNA5, PRAMEF14, NECTIN4-AS1, RP3-428A13.1, TPH2, SRRM1P2, METTL6,
NXNL2, MCF2L2, ADAMTSL3, PUS7L, FRK, AC009060.1, GLIPR1L2, SPATA6L, RILPL1, ZNF774, HEPACAM, MRNIP, GPALPP1, A1BG, SOD2, TCAF2, WFDC1, SRGAP2B, ZNHIT3, NFX1, ZKSCAN3, LILRB4, BLMH, EFR3B, CRX,
ZBTB8B, SDS, EFCAB3, FADS6, ZNF302, LYRM7, OR5A1, CCL5, OPRD1, ICE2, YIPF4, NPM1P40, RP11-580J4.1, ZNF527, SZT2, ZNF234, KCNJ3, MTO1, GABRA6, ZSCAN30, CERS5, PLEKHA5, LCLAT1, SLC7A14, CCDC125,
PRDM5, CDKL5, RP11-570J4.2, QTRT2, ZNF714, KRT18P35, RP11-274M17.1, CT45A8, GOLGA8EP, ZNF333, ZNF280D, GRAMD4P3, FBXL18, GJA8, GDPGP1, ALPK1, REXO1L6P, ZNHIT1, ATP6V0A2, ZNF121, XPNPEP3, RNFT2, ZNF471, SSH1, LIPC,
RPL7P5, RPS4XP5, DDHD1, ZNF556, SRARP, MTND3P4, SLFN12L, CCDC90B, RPS27L, SLC36A2, AC109486.1, CLN3, PSG6, LPIN1, KIN, MTHFD2P1, LIPG, ST3GAL2, RP3-435K13.1, ITK, ZNG1E, CSN2, RP11-153M7.3, CABP4, OR13C5,
SPP2, RP11-111M22.2, PDE3B, RILPL2, AC009299.4, AP000889.1, RP1L1, RPS6KA5, GYG2P1, EIF4E, SMAD2, BLOC1S6, AP4S1, OR51A3P, NXPE3, XKR9, ZC3H8, RPSAP48, CTD-3105H18.5, CTD-2062F14.2, FER, RP11-483E23.9, TNFRSF13C, ARIH1, ATP9B,
ZNF486, METTL21A, ABRAXAS1, ACSM2A, OR1X1P, AL023875.1, CFAP251, GUCA1C, MTCYBP6, ELF2, AP1M1, KCNV1, FEM1A, RPL23AP56, ZNF397, RP11-153I24.5, MORC4, RAB21, MOGAT3, SRIP2, CYP4F9P, ARHGAP22, C2orf81, KCNJ2, CYP4F8,
ZNF480, TPRXL, PRRG3, TBR1, CYP2G2P, BTBD1, ZNF891, OR5AM1P, SNRPBP1, CNTNAP3B, PLA2G4C, ZDHHC15, RPL5P20, CDH7, ARMC10, CYB561A3, RP11-639F1.2, SLC25A45, LPAL2, MTND1P23, CNTLN, XRCC2, MMAB, ARHGAP28, ZNF280B

Transcription factor: ZNF791 (zinc finger protein 791)
